Organism: Xenopus tropicalis
Source: Alliance of Genome Resources disease annotations
Evidence codes: IEA electronic annotation

Associated genes (5):
- fastkd2 (FAST kinase domains 2): implicated via orthology, IEA based on fastkd2 (Dre)
- mrpl39 (mitochondrial ribosomal protein L39): implicated via orthology, IEA based on MRPL39 (Hsa)
- mrpl49 (mitochondrial ribosomal protein L49): implicated via orthology, IEA based on MRPL49 (Hsa)
- mto1 (mitochondrial tRNA translation optimization 1): implicated via orthology, IEA based on Mto1 (Mmu)
- tefm (transcription elongation factor, mitochondrial): implicated via orthology, IEA based on TEFM (Hsa)

Further genes annotated to more specific terms (55):
- aars2 (alanyl-tRNA synthetase 2, mitochondrial)
- aifm1 (apoptosis inducing factor, mitochondria associated 1)
- atp5f1a (ATP synthase F1 subunit alpha)
- c1qbp (complement component 1, q subcomponent binding protein)
- c9h2orf69 (chromosome 9 C2orf69 homolog)
- cars2 (cysteinyl-tRNA synthetase 2, mitochondrial)
- crls1 (cardiolipin synthase 1)
- ears2 (glutamyl-tRNA synthetase 2, mitochondrial)
- elac2 (elaC ribonuclease Z 2)
- fars2 (phenylalanyl-tRNA synthetase 2, mitochondrial)
- gatb (glutamyl-tRNA(Gln) amidotransferase, subunit B)
- gatc (glutamyl-tRNA(Gln) amidotransferase, subunit C)
- gfm1 (G elongation factor, mitochondrial 1)
- gfm2 (G elongation factor, mitochondrial 2)
- gtpbp3 (GTP binding protein 3, mitochondrial)
- lyrm4 (LYR motif containing 4)
- mars2 (methionyl-tRNA synthetase 2, mitochondrial)
- micos13 (mitochondrial contact site and cristae organizing system subunit 13)
- mief2 (mitochondrial elongation factor 2)
- mipep (mitochondrial intermediate peptidase)
- mrpl12 (mitochondrial ribosomal protein L12)
- mrpl3 (mitochondrial ribosomal protein L3)
- mrpl44 (mitochondrial ribosomal protein L44)
- mrps16 (mitochondrial ribosomal protein S16)
- mrps2 (mitochondrial ribosomal protein S2)
- mrps22 (mitochondrial ribosomal protein S22)
- mrps23 (mitochondrial ribosomal protein S23)
- mrps25 (mitochondrial ribosomal protein S25)
- mrps28 (mitochondrial ribosomal protein S28)
- mrps2l (28S ribosomal protein S2, mitochondrial-like)
- mrps34 (mitochondrial ribosomal protein S34)
- mrps7 (mitochondrial ribosomal protein S7)
- mtfmt (mitochondrial methionyl-tRNA formyltransferase)
- nars2 (asparaginyl-tRNA synthetase 2, mitochondrial)
- nfs1 (NFS1 cysteine desulfurase)
- nsun3 (NOP2/Sun RNA methyltransferase family member 3)
- pnpt1 (polyribonucleotide nucleotidyltransferase 1)
- polrmt (polymerase (RNA) mitochondrial (DNA directed))
- prorp (protein only RNase P catalytic subunit)
- ptcd3 (pentatricopeptide repeat domain 3)
- qrsl1 (QRSL1, glutaminyl-tRNA amidotransferase subunit A)
- rmnd1 (required for meiotic nuclear division 1 homolog)
- sfxn4 (sideroflexin 4)
- slc25a26 (solute carrier family 25 (S-adenosylmethionine carrier), member 26)
- tamm41 (TAM41 mitochondrial translocator assembly and maintenance homolog)
- tars2 (threonyl-tRNA synthetase 2, mitochondrial)
- timm22 (translocase of inner mitochondrial membrane 22 homolog)
- trit1 (tRNA isopentenyltransferase 1)
- trmt10c (tRNA methyltransferase 10C, mitochondrial RNase P subunit)
- trmt5 (tRNA methyltransferase 5)
- tsfm (Ts translation elongation factor, mitochondrial)
- tufm (Tu translation elongation factor, mitochondrial)
- txn2 (thioredoxin 2)
- vars1 (valyl-tRNA synthetase 1)
- vars2 (valyl-tRNA synthetase 2, mitochondrial)

Disease: combined oxidative phosphorylation deficiency
A mitochondrial metabolism disease that is characterized by growth retardation, microcephaly, hypertonia, encephalopathy, cardiomyopathy and liver dysfunction.
Identifier: DOID:0060286
Parent terms: is a mitochondrial metabolism disease
Child terms with annotated genes: combined oxidative phosphorylation deficiency 44 (1); combined oxidative phosphorylation deficiency 52 (1); combined oxidative phosphorylation deficiency 53 (1); combined oxidative phosphorylation deficiency 54 (1); combined oxidative phosphorylation deficiency 55 (1); combined oxidative phosphorylation deficiency 56 (1); combined oxidative phosphorylation deficiency 57 (1); combined oxidative phosphorylation deficiency 35 (1); combined oxidative phosphorylation deficiency 21 (1); combined oxidative phosphorylation deficiency 13 (1); combined oxidative phosphorylation deficiency 25 (1); combined oxidative phosphorylation deficiency 16 (1); combined oxidative phosphorylation deficiency 28 (1); combined oxidative phosphorylation deficiency 30 (1); combined oxidative phosphorylation deficiency 9 (1); combined oxidative phosphorylation deficiency 5 (1); combined oxidative phosphorylation deficiency 1 (1); combined oxidative phosphorylation deficiency 39 (1); combined oxidative phosphorylation deficiency 19 (1); combined oxidative phosphorylation deficiency 14 (1); combined oxidative phosphorylation deficiency 20 (2); combined oxidative phosphorylation deficiency 8 (1); combined oxidative phosphorylation deficiency 10 (1); combined oxidative phosphorylation deficiency 11 (1); combined oxidative phosphorylation deficiency 36 (2); combined oxidative phosphorylation deficiency 2 (1); combined oxidative phosphorylation deficiency 18 (1); combined oxidative phosphorylation deficiency 24 (1); combined oxidative phosphorylation deficiency 3 (1); combined oxidative phosphorylation deficiency 31 (1); combined oxidative phosphorylation deficiency 27 (1); combined oxidative phosphorylation deficiency 26 (1); combined oxidative phosphorylation deficiency 15 (1); combined oxidative phosphorylation deficiency 32 (1); combined oxidative phosphorylation deficiency 12 (1); combined oxidative phosphorylation deficiency 4 (1); combined oxidative phosphorylation deficiency 33 (1); combined oxidative phosphorylation deficiency 17 (1); combined oxidative phosphorylation deficiency 34 (1); combined oxidative phosphorylation deficiency 22 (1); combined oxidative phosphorylation deficiency 37 (1); combined oxidative phosphorylation deficiency 23 (1); combined oxidative phosphorylation deficiency 29 (1); combined oxidative phosphorylation deficiency 6 (1); combined oxidative phosphorylation deficiency 49 (1); combined oxidative phosphorylation deficiency 50 (1); combined oxidative phosphorylation deficiency 48 (1); combined oxidative phosphorylation deficiency 45 (1); combined oxidative phosphorylation deficiency 47 (1); combined oxidative phosphorylation deficiency 46 (1); combined oxidative phosphorylation deficiency 43 (1); combined oxidative phosphorylation deficiency 40 (1); combined oxidative phosphorylation deficiency 42 (1); combined oxidative phosphorylation deficiency 41 (1); combined oxidative phosphorylation deficiency 51 (1)
